Organism: Danio rerio
Source: FishEnrichr library Anatomy GeneRIF Predicted zscore
Set type: genes predicted for the term from their co-expression with genes already linked to it

Genes (30):
pcdh17, ninl, kiss2, myh9a, ntrk3a, nav3, cyp11a1.1, mxtx2, kif11, gdf3, cdh1, etv5a, brca2, epcam, mid1ip1l, slit1a, her11, ntn4, anln, nrg1, cyp19a1a, nanog, htt, wnt8a, exoc5,
dnmt1, urb2, hmmr, lnx2b, hsp70.3

Gene set: unfertilized egg
